Set: fatty acid beta-oxidation (GO:0006635)
Species: Caenorhabditis elegans
Database: WormEnrichr library GO Biological Process GeneRIF Predicted zscore
Set type: genes predicted for the term from their co-expression with genes already linked to it

Genes (200):
egl-13, vha-5, sma-6, sdpn-1, lfe-2, mca-2, ifb-2, vha-19, magu-4, nhr-203, uig-1, R07E3.1, nhr-3, unc-83, dec-7, inx-13, nhr-19, F35H10.10, acy-3, C11E4.6, pqn-89, sem-4, nhx-5, ifc-2, fut-8,
hex-2, C15H9.9, K02C4.5, gei-1, bam-2, ifp-1, unc-96, pqm-1, deb-1, elt-3, kvs-5, itx-1, vha-15, C18D11.1, sams-1, saeg-1, C14A4.12, pmp-2, sym-2, frm-3, C39H7.4, ifd-2, nhr-14, sma-5, ppm-2,
plc-2, nhr-1, inx-12, slc-25A10, wdr-62, egl-44, ncx-2, eff-1, iff-2, kgb-1, cal-5, ugt-46, tag-343, atgp-1, acs-7, kin-29, svh-2, vab-9, F42C5.9, camt-1, inx-5, vha-12, unc-43, F43B10.1, C18B2.5,
ptb-1, dmd-7, lst-2, pat-12, dct-18, acs-17, oac-46, apl-1, plc-3, nhr-31, kin-2, ets-4, Y34B4A.4, magu-2, vha-14, acds-10, nhr-97, F49E2.2, kin-20, F14B8.5, ras-2, M117.1, K09A9.6, acs-14, rfip-1,
trak-1, vha-13, ctg-2, pes-4, gid-2, nkb-3, ifo-1, T23F2.2, rsbp-1, mct-4, ctl-2, W06H8.6, ifd-1, twk-18, act-5, ras-1, dlk-1, T13H5.1, soc-2, W05F2.4, Y32F6B.1, unc-49, jph-1, bar-1, M04C3.1,
T19C3.4, cdd-1, nhx-2, sfxn-5, blmp-1, math-41, egl-15, let-23, F13D11.4, nrfl-1, nhr-68, F36G3.1, spv-1, T28D6.4, Y102A11A.2, rskn-2, maoc-1, pqn-18, apm-1, inx-17, tmem-24, cnb-1, B0272.4, rcan-1, hlh-30,
T20B3.1, fkh-9, kola-1, gpa-17, inx-15, exc-7, egal-1, dpy-31, Y106G6H.1, dhrs-4, eps-8, Y44A6D.3, ceh-18, Y45F10B.13, ifbp-1, mab-31, F49E2.5, fos-1, gei-15, pitp-1, tax-6, Y43E12A.2, zip-12, rpl-11.2, asd-2,
rgl-1, dim-1, lim-9, hif-1, F53A10.2, gly-6, mlk-1, exc-5, dyc-1, ztf-27, clh-1, hsp-25, scav-6, tmc-2, F14B8.6, dhs-28, rga-5, atf-4, ZC190.4, ipp-5, daf-22, nhr-100, T19D12.1, dnj-20, unc-82
